Organism: Homo sapiens
Source: Enrichr library Rare Diseases AutoRIF ARCHS4 Predictions
Set type: genes associated with a disease
Resource: https://amp.pharm.mssm.edu/geneshot/

Genes (200):
ELL, SQOR, TNFRSF1B, ARHGEF1, SEPTIN9, NFKBIE, GAK, PPM1M, PFKFB3, TOM1, GBP2, RAB35, TLN1, TCIRG1, GNAI2, TMEM127, OGFR, CYTH4, TNIP1, IL10RA, SLAMF7, C1QC, TMBIM1, LSP1, APOBR,
RUNX3, TNFRSF14, ADAM8, NOD2, ARHGAP45, AMPD3, KHNYN, TRAF1, RIN3, GPSM3, NPL, KCNQ1, NCF1C, SLC43A2, ARHGAP27, PLEKHO2, TNFAIP2, SIGLEC1, NUCB1, FERMT3, MAPKAPK2, HELZ2, VASP, LILRB2, PIM3,
SLC15A3, CD68, PIK3R5, FMNL1, DNM2, TRAPPC10, IFNGR2, TLR2, PPP1R18, RNF19B, SLAMF1, ARHGAP4, SASH3, CHST11, CSK, VAV1, PTPN6, NCF1, PILRA, ARHGAP31, HLA-A, ARID5A, CH507-9B2.1, DHX58, TYMP,
CD4, GPR84, N4BP1, ZNF710, STAT6, CORO1A, STK40, TGFB1, ACSL1, LITAF, RPS6KA1, SBNO2, IRF5, IL4R, CD274, SOCS1, SPI1, CYBA, STAT5A, TICAM1, NINJ1, NFKB2, LYN, ADCY7, ARHGAP30,
GPR132, SUN2, TRIM25, PLEKHO1, C3AR1, HLA-B, GRAMD1A, ARHGEF2, CTSZ, ELF4, LCP1, SIGLEC9, EFHD2, THEMIS2, WDR81, RASSF5, WIPF1, PLAUR, FURIN, PSAP, WAS, RAPGEF1, TBC1D2B, IFI30, GRK2,
SIRPA, PLEKHM2, NFKB1, MGAT1, TNFAIP8, LAPTM5, SMAP2, MYO9B, MYO1G, LILRB4, TAP1, AP5B1, LGALS9, TYK2, STX11, CCR1, PARP12, SH3BP1, ANXA11, CYTH1, ITGAX, LILRB3, CCR5, RELB, CEBPB,
CREG1, ZC3H12A, FBRS, EHD1, LCP2, NCF2, EHBP1L1, MAN2B1, ICAM1, ABCD1, TEP1, PRKCD, PLCB2, TYROBP, PIK3AP1, STXBP2, SIPA1, HCK, FCGRT, GRN, UNC93B1, ARAP1, EMILIN2, KLF13, ADORA2A,
MOB3C, ARRB2, CTSH, TFEB, ISY1-RAB43, AOAH, HLA-DRB1, HLA-E, RHOG, BCL3, IRF7, PARP10, CD53, OSCAR, GMIP, HCLS1, LILRB1, NLRC5, CD40, DOCK2, NCKAP1L, CSF1R, PTPN1, CTDSP1, MSC

Gene list: Hand-Schuller-Christian disease
